peptidase activity
Gallus gallus, Gene Ontology annotations

Catalysis of the hydrolysis of a peptide bond. A peptide bond is a covalent bond formed when the carbon atom from the carboxyl group of one amino acid shares electrons with the nitrogen atom from the amino group of a second amino acid.

Identifier: GO:0008233
Synonyms: hydrolase, acting on peptide bonds; peptide hydrolase activity; protease activity
Parent terms: is a hydrolase activity; is a catalytic activity, acting on a protein
Child terms with annotated genes: endopeptidase activity (333); ATP-dependent peptidase activity (6); cysteine-type peptidase activity (139); serine-type peptidase activity (130); metallopeptidase activity (154); exopeptidase activity (83); omega peptidase activity (11); ubiquitin-like protein peptidase activity (90); aspartic-type peptidase activity (57); glutamic-type peptidase activity (1); threonine-type peptidase activity (7)
Aspect: molecular function
Further genes annotated only to more specific terms: 352
Evidence codes: IBA biological aspect of ancestor; IEA electronic annotation; ISS sequence or structural similarity

Genes annotated directly (7):
- SEC11A (SEC11 homolog A, signal peptidase complex subunit): enables, IEA; IBA
- SEC11C (SEC11 homolog C, signal peptidase complex subunit): enables, IEA; IBA
- LOC423176 (astacin like metalloendopeptidase 1): enables, ISS PMID:22206759
- LMLN (leishmanolysin like peptidase): enables, IBA
- CAPN3 (calpain 3): enables, IEA; ISS
- NPEPL1 (aminopeptidase-like 1): enables, IBA
- PARK7 (Parkinsonism associated deglycase): enables, IEA; ISS

Genes annotated directly: enables, IEA (134):
- A0A8V0XF68
- A0A8V0Z537
- A0A8V0ZGA5
- A0A8V0ZTX9
- A0A8V0ZXT9
- ACE (angiotensin I converting enzyme)
- ACR (acrosin)
- ACRL (acrosin-like)
- ADAMTS2 (ADAM metallopeptidase with thrombospondin type 1 motif 2)
- ADAMTS4 (ADAM metallopeptidase with thrombospondin type 1 motif 4)
- ADAMTS5 (ADAM metallopeptidase with thrombospondin type 1 motif 5)
- AMZ2 (archaelysin family metallopeptidase 2)
- ANPEP (alanyl aminopeptidase, membrane)
- APEH (acylaminoacyl-peptide hydrolase)
- APEHL (acylaminoacyl-peptide hydrolase like)
- BACE1 (beta-secretase 1)
- BLMH (bleomycin hydrolase)
- BRCC3 (BRCA1/BRCA2-containing complex subunit 3)
- C1R (complement C1r)
- C1S (complement C1s)
- C2 (complement C2)
- CAPN1 (calpain 1)
- CAPN10 (calpain 10)
- CAPN13 (calpain 13)
- CAPN14 (calpain 14)
- CAPN15 (calpain 15)
- CAPN2 (calpain 2)
- CAPN6 (calpain 6)
- CAPN7 (calpain 7)
- CAPN8 (calpain 8)
- CAPN9 (calpain 9)
- CASP7 (caspase 7)
- CASP8 (caspase 8)
- CELA1 (chymotrypsin like elastase family member 1)
- CELA2A (chymotrypsin like elastase family member 2A)
- CELA3B (chymotrypsin like elastase family member 3B)
- CFD (complement factor D)
- CFI (complement factor I)
- CNDP2 (CNDP dipeptidase 2 (metallopeptidase M20 family))
- COPS5 (COP9 signalosome subunit 5)
- CORIN (corin, serine peptidase)
- CPA5 (carboxypeptidase A5)
- CTRC (chymotrypsin C)
- CTRL (chymotrypsin like)
- CTSB (cathepsin B)
- CTSD (cathepsin D)
- CTSE1 (cathepsin E1)
- CTSG (cathepsin G)
- CTSH (cathepsin H)
- DESI1 (desumoylating isopeptidase 1)
- DESI2 (desumoylating isopeptidase 2)
- DHH (desert hedgehog)
- DPP7 (dipeptidyl peptidase 7)
- EIF3F (eukaryotic translation initiation factor 3 subunit F)
- EIF3H (eukaryotic translation initiation factor 3 subunit H)
- ENPEP (glutamyl aminopeptidase)
- ERAP1 (endoplasmic reticulum aminopeptidase 1)
- F12 (coagulation factor XII)
- F2 (coagulation factor II, thrombin)
- F7 (coagulation factor VII)
- F9 (coagulation factor IX)
- FAP (fibroblast activation protein alpha)
- FOLH1 (folate hydrolase 1)
- FURIN (furin, paired basic amino acid cleaving enzyme)
- GZMA (granzyme A)
- GZMK (granzyme K)
- GZMM (granzyme M)
- HABP2 (hyaluronan binding protein 2)
- HM13 (histocompatibility minor 13)
- HTRA2 (HtrA serine peptidase 2)
- KLK7 (kallikrein-related peptidase 7)
- KLKB1 (kallikrein B1)
- LGMN (legumain)
- LOC101750376 (kallikrein-15-like)
- LOC107049069 (trypsin I-P38-like)
- LOC107051160 (kallikrein-14-like)
- LOC107054567 (trypsin II-P29)
- LOC121106428 (chymotrypsinogen A-like)
- LOC121106429 (trypsin II-P29-like)
- LOC121107389 (trypsin II-P29-like)
- LOC121108149 (polyserase-2-like)
- LOC418421 (suppressor of tumorigenicity 14 protein homolog)
- LOC424748 (coagulation factor IX-like)
- LOC768817 (trypsin I-P1-like)
- LVRN (laeverin)
- MASP1 (mannan binding lectin serine peptidase 1)
- MASP2 (mannan binding lectin serine peptidase 2)
- MMP1 (matrix metallopeptidase 1)
- MMP11 (matrix metallopeptidase 11)
- MMP13 (matrix metallopeptidase 13)
- MMP2 (matrix metallopeptidase 2)
- MMP9 (matrix metallopeptidase 9)
- MPND (MPN domain containing)
- MYSM1 (Myb like, SWIRM and MPN domains 1)
- NAALAD2 (N-acetylated alpha-linked acidic dipeptidase 2)
- NLN (neurolysin)
- NTL (neurotrypsin-like)
- OMP (olfactory marker protein)
- OVCH2 (ovochymase 2)
- PCASP1 (paracaspase 1)
- PCSK2 (proprotein convertase subtilisin/kexin type 2)
- PCSK7 (proprotein convertase subtilisin/kexin type 7)
- PEPD (peptidase D)
- PIGK (phosphatidylinositol glycan anchor biosynthesis class K)
- PLAT (plasminogen activator, tissue type)
- PLG (plasminogen)
- PREP (prolyl endopeptidase)
- PROC (protein C, inactivator of coagulation factors Va and VIIIa)
- PRPF8 (pre-mRNA processing factor 8)
- PRSS12 (serine protease 12)
- PRSS3 (protease, serine, 3)
- PRSS55 (protease, serine 55)
- PSMB5 (proteasome subunit beta 5)
- PSMD14 (proteasome 26S subunit, non-ATPase 14)
- PSMD7 (proteasome 26S subunit, non-ATPase 7)
- RHBDD1 (rhomboid domain containing 1)
- SHH (sonic hedgehog)
- ST14 (suppression of tumorigenicity 14)
- STAMBP (STAM binding protein)
- STAMBPL1 (STAM binding protein like 1)
- SYNJ2BP (synaptojanin 2 binding protein)
- TMPRSS11D (transmembrane protease, serine 11D)
- TMPRSS11F (transmembrane protease, serine 11E)
- TMPRSS12 (transmembrane serine protease 12)
- TMPRSS13 (transmembrane serine protease 13)
- TMPRSS15 (transmembrane serine protease 15)
- TMPRSS2 (transmembrane serine protease 2)
- TMPRSS3 (transmembrane serine protease 3)
- TMPRSS5 (transmembrane serine protease 5)
- TMPRSS6 (transmembrane serine protease 6)
- TMPRSS7 (transmembrane serine protease 7)
- TMPRSS9 (transmembrane serine protease 9)
- TPP1 (tripeptidyl peptidase 1)
- ZMPSTE24 (zinc metallopeptidase STE24)

Genes annotated directly: enables, IBA; IEA (5):
CFAP44, LACTB, LAP3, LONP2, PREPL
